GO term: neuropeptide Y receptor binding
Species: Xenopus tropicalis
Database: Gene Ontology annotations
Description: Binding to a neuropeptide Y receptor.
Identifier: GO:0031841
Synonyms: NPY receptor binding
Parent terms: is a neuropeptide receptor binding
Aspect: molecular function
Evidence codes: IBA biological aspect of ancestor

Genes annotated directly (1):
- npy (neuropeptide Y): enables, IBA
